Rag2 (recombination activating gene 2)
Mus musculus, TransmiR v3, ChIP-seq

Level 1: binding at a predicted promoter (106):
mmu-mir-107, mmu-mir-10a, mmu-mir-1191b, mmu-mir-1199, mmu-mir-12180, mmu-mir-12185, mmu-mir-12186, mmu-mir-12187, mmu-mir-12188, mmu-mir-12191, mmu-mir-12192, mmu-mir-12193, mmu-mir-12197, mmu-mir-12201, mmu-mir-12202, mmu-mir-12206, mmu-mir-126a, mmu-mir-1271, mmu-mir-130c, mmu-mir-138-2, mmu-mir-139, mmu-mir-141, mmu-mir-142b, mmu-mir-146b, mmu-mir-17,
mmu-mir-187, mmu-mir-18a, mmu-mir-1900, mmu-mir-1932, mmu-mir-1942, mmu-mir-1945, mmu-mir-1946b, mmu-mir-1956, mmu-mir-1962, mmu-mir-1970b, mmu-mir-1970c, mmu-mir-19a, mmu-mir-19b-1, mmu-mir-200c, mmu-mir-20a, mmu-mir-219a-1, mmu-mir-21a, mmu-mir-21c, mmu-mir-26b, mmu-mir-3057, mmu-mir-3079, mmu-mir-3083b, mmu-mir-3086, mmu-mir-3092, mmu-mir-3102,
mmu-mir-3473c, mmu-mir-3968, mmu-mir-451b, mmu-mir-484, mmu-mir-497b, mmu-mir-5103, mmu-mir-5104b, mmu-mir-5119, mmu-mir-5129, mmu-mir-5135, mmu-mir-5136, mmu-mir-5615-1, mmu-mir-5615-2, mmu-mir-5620, mmu-mir-5624, mmu-mir-5627, mmu-mir-598, mmu-mir-6236, mmu-mir-6347, mmu-mir-6369, mmu-mir-6387, mmu-mir-6769b, mmu-mir-681, mmu-mir-688, mmu-mir-6917,
mmu-mir-6921, mmu-mir-6922, mmu-mir-6927, mmu-mir-6929, mmu-mir-695, mmu-mir-6957, mmu-mir-6995, mmu-mir-701, mmu-mir-7040, mmu-mir-7055, mmu-mir-7085, mmu-mir-7088, mmu-mir-7091, mmu-mir-713, mmu-mir-718, mmu-mir-7227, mmu-mir-762, mmu-mir-7671, mmu-mir-7688, mmu-mir-7b, mmu-mir-8091, mmu-mir-8096, mmu-mir-8099-1, mmu-mir-8105, mmu-mir-8109,
mmu-mir-8111, mmu-mir-8120, mmu-mir-874, mmu-mir-879, mmu-mir-92a-1, mmu-mir-9768

Level 2: binding at a promoter supported by high-throughput data (539):
mmu-let-7a-1, mmu-let-7b, mmu-let-7c-2, mmu-let-7d, mmu-let-7f-1, mmu-let-7f-2, mmu-let-7g, mmu-let-7i, mmu-mir-101a, mmu-mir-101b, mmu-mir-103-1, mmu-mir-103-2, mmu-mir-106a, mmu-mir-106b, mmu-mir-1190, mmu-mir-1191a, mmu-mir-1192, mmu-mir-1198, mmu-mir-1249, mmu-mir-128-1, mmu-mir-128-2, mmu-mir-1291, mmu-mir-1306, mmu-mir-130b, mmu-mir-140,
mmu-mir-142a, mmu-mir-144, mmu-mir-147, mmu-mir-148a, mmu-mir-148b, mmu-mir-149, mmu-mir-151, mmu-mir-155, mmu-mir-15a, mmu-mir-15b, mmu-mir-16-1, mmu-mir-16-2, mmu-mir-1668, mmu-mir-181a-1, mmu-mir-181b-1, mmu-mir-181c, mmu-mir-181d, mmu-mir-1839, mmu-mir-1843a, mmu-mir-1843b, mmu-mir-185, mmu-mir-186, mmu-mir-188, mmu-mir-1892, mmu-mir-1893,
mmu-mir-1894, mmu-mir-1896, mmu-mir-1898, mmu-mir-18b, mmu-mir-1902, mmu-mir-1903, mmu-mir-1907, mmu-mir-191, mmu-mir-1927, mmu-mir-1929, mmu-mir-1930, mmu-mir-1931, mmu-mir-1933, mmu-mir-1934, mmu-mir-1936, mmu-mir-1938, mmu-mir-193a, mmu-mir-1943, mmu-mir-1947, mmu-mir-1949, mmu-mir-1950, mmu-mir-1951, mmu-mir-1955, mmu-mir-1957a, mmu-mir-1958,
mmu-mir-1960, mmu-mir-1964, mmu-mir-1966, mmu-mir-1967, mmu-mir-1981, mmu-mir-1982, mmu-mir-19b-2, mmu-mir-1b, mmu-mir-207, mmu-mir-20b, mmu-mir-219b, mmu-mir-219c, mmu-mir-22, mmu-mir-23b, mmu-mir-24-1, mmu-mir-25, mmu-mir-26a-1, mmu-mir-26a-2, mmu-mir-27b, mmu-mir-2861, mmu-mir-28a, mmu-mir-297a-2, mmu-mir-297a-3, mmu-mir-297a-4, mmu-mir-297b,
mmu-mir-297c, mmu-mir-29a, mmu-mir-29b-1, mmu-mir-29b-2, mmu-mir-29c, mmu-mir-301a, mmu-mir-301b, mmu-mir-3058, mmu-mir-3060, mmu-mir-3061, mmu-mir-3062, mmu-mir-3064, mmu-mir-3066, mmu-mir-3067, mmu-mir-3068, mmu-mir-3069, mmu-mir-3075, mmu-mir-3076, mmu-mir-3077, mmu-mir-3082, mmu-mir-3084-1, mmu-mir-3084-2, mmu-mir-3087, mmu-mir-3091, mmu-mir-3094,
mmu-mir-3095, mmu-mir-3097, mmu-mir-3098, mmu-mir-30c-1, mmu-mir-30d, mmu-mir-30e, mmu-mir-31, mmu-mir-3101, mmu-mir-3103, mmu-mir-3109, mmu-mir-3112, mmu-mir-3113, mmu-mir-32, mmu-mir-320, mmu-mir-322, mmu-mir-324, mmu-mir-326, mmu-mir-33, mmu-mir-330, mmu-mir-331, mmu-mir-339, mmu-mir-340, mmu-mir-342, mmu-mir-343, mmu-mir-345,
mmu-mir-3473a, mmu-mir-3473d, mmu-mir-3473e, mmu-mir-3473f, mmu-mir-3473g, mmu-mir-3474, mmu-mir-350, mmu-mir-351, mmu-mir-3535, mmu-mir-3569, mmu-mir-3572, mmu-mir-361, mmu-mir-3618, mmu-mir-362, mmu-mir-3620, mmu-mir-363, mmu-mir-378a, mmu-mir-3960, mmu-mir-3971, mmu-mir-423, mmu-mir-425, mmu-mir-450a-1, mmu-mir-450a-2, mmu-mir-450b, mmu-mir-451a,
mmu-mir-455, mmu-mir-466a, mmu-mir-466b-1, mmu-mir-466b-2, mmu-mir-466b-3, mmu-mir-466b-4, mmu-mir-466b-5, mmu-mir-466b-6, mmu-mir-466b-7, mmu-mir-466b-8, mmu-mir-466c-1, mmu-mir-466c-2, mmu-mir-466c-3, mmu-mir-466d, mmu-mir-466e, mmu-mir-466f-1, mmu-mir-466f-2, mmu-mir-466f-3, mmu-mir-466g, mmu-mir-466h, mmu-mir-466l, mmu-mir-466m, mmu-mir-466n, mmu-mir-466o, mmu-mir-466p,
mmu-mir-466q, mmu-mir-467a-1, mmu-mir-467a-10, mmu-mir-467a-2, mmu-mir-467a-3, mmu-mir-467a-4, mmu-mir-467a-5, mmu-mir-467a-6, mmu-mir-467a-7, mmu-mir-467a-8, mmu-mir-467a-9, mmu-mir-467b, mmu-mir-467c, mmu-mir-467d, mmu-mir-467e, mmu-mir-491, mmu-mir-500, mmu-mir-501, mmu-mir-503, mmu-mir-504, mmu-mir-5046, mmu-mir-505, mmu-mir-5098, mmu-mir-5100, mmu-mir-5101,
mmu-mir-5104, mmu-mir-5106, mmu-mir-5113, mmu-mir-5114, mmu-mir-5116, mmu-mir-5121, mmu-mir-5122, mmu-mir-5123, mmu-mir-5125, mmu-mir-5128, mmu-mir-5130, mmu-mir-5131, mmu-mir-5132, mmu-mir-5133, mmu-mir-5134, mmu-mir-532, mmu-mir-542, mmu-mir-546, mmu-mir-5616, mmu-mir-5618, mmu-mir-5619, mmu-mir-5621, mmu-mir-5622, mmu-mir-5623, mmu-mir-5625,
mmu-mir-568, mmu-mir-574, mmu-mir-6345, mmu-mir-6359, mmu-mir-6368, mmu-mir-6371, mmu-mir-6374, mmu-mir-6391, mmu-mir-6399, mmu-mir-6400, mmu-mir-6407, mmu-mir-6409, mmu-mir-6418, mmu-mir-6516, mmu-mir-652, mmu-mir-6538, mmu-mir-6539, mmu-mir-6541, mmu-mir-664, mmu-mir-669a-1, mmu-mir-669a-10, mmu-mir-669a-11, mmu-mir-669a-12, mmu-mir-669a-2, mmu-mir-669a-3,
mmu-mir-669a-4, mmu-mir-669a-5, mmu-mir-669a-6, mmu-mir-669a-7, mmu-mir-669a-8, mmu-mir-669a-9, mmu-mir-669b, mmu-mir-669c, mmu-mir-669d, mmu-mir-669d-2, mmu-mir-669e, mmu-mir-669f, mmu-mir-669g, mmu-mir-669h, mmu-mir-669i, mmu-mir-669j, mmu-mir-669k, mmu-mir-669l, mmu-mir-669m-1, mmu-mir-669m-2, mmu-mir-669o, mmu-mir-669p-1, mmu-mir-669p-2, mmu-mir-671, mmu-mir-677,
mmu-mir-678, mmu-mir-686, mmu-mir-687, mmu-mir-6896, mmu-mir-6897, mmu-mir-6898, mmu-mir-6899, mmu-mir-6900, mmu-mir-6902, mmu-mir-6903, mmu-mir-6904, mmu-mir-6905, mmu-mir-6907, mmu-mir-6908, mmu-mir-6910, mmu-mir-6911, mmu-mir-6912, mmu-mir-6913, mmu-mir-6914, mmu-mir-6915, mmu-mir-6916, mmu-mir-6918, mmu-mir-6919, mmu-mir-692-1, mmu-mir-692-2,
mmu-mir-692-3, mmu-mir-6920, mmu-mir-6924, mmu-mir-6925, mmu-mir-6926, mmu-mir-693, mmu-mir-6930, mmu-mir-6931, mmu-mir-6932, mmu-mir-6933, mmu-mir-6935, mmu-mir-6936, mmu-mir-6937, mmu-mir-6938, mmu-mir-6939, mmu-mir-6942, mmu-mir-6943, mmu-mir-6945, mmu-mir-6946, mmu-mir-6947, mmu-mir-6948, mmu-mir-6951, mmu-mir-6952, mmu-mir-6953, mmu-mir-6954,
mmu-mir-6955, mmu-mir-6956, mmu-mir-6958, mmu-mir-6959, mmu-mir-6960, mmu-mir-6961, mmu-mir-6962, mmu-mir-6963, mmu-mir-6964, mmu-mir-6965, mmu-mir-6966, mmu-mir-6967-1, mmu-mir-6967-2, mmu-mir-6968, mmu-mir-697, mmu-mir-6970, mmu-mir-6971, mmu-mir-6973a, mmu-mir-6975, mmu-mir-6976, mmu-mir-6977, mmu-mir-6979, mmu-mir-698, mmu-mir-6984, mmu-mir-6986,
mmu-mir-6987, mmu-mir-6988, mmu-mir-6989, mmu-mir-6990, mmu-mir-6991, mmu-mir-6992, mmu-mir-6993, mmu-mir-6994, mmu-mir-6996, mmu-mir-6997, mmu-mir-6998, mmu-mir-6999, mmu-mir-700, mmu-mir-7001, mmu-mir-7002, mmu-mir-7003, mmu-mir-7006, mmu-mir-7008, mmu-mir-7009, mmu-mir-7012, mmu-mir-7013, mmu-mir-7015, mmu-mir-7016, mmu-mir-7017, mmu-mir-7019,
mmu-mir-702, mmu-mir-7020, mmu-mir-7021, mmu-mir-7022, mmu-mir-7023, mmu-mir-7024, mmu-mir-7026, mmu-mir-7027, mmu-mir-7028, mmu-mir-7029, mmu-mir-7030, mmu-mir-7031, mmu-mir-7032, mmu-mir-7033, mmu-mir-7034, mmu-mir-7035, mmu-mir-7036a, mmu-mir-7036b, mmu-mir-7037, mmu-mir-7038, mmu-mir-7039, mmu-mir-704, mmu-mir-7041, mmu-mir-7042, mmu-mir-7043,
mmu-mir-7045, mmu-mir-7046, mmu-mir-7048, mmu-mir-7049, mmu-mir-705, mmu-mir-7051, mmu-mir-7052, mmu-mir-7053, mmu-mir-7054, mmu-mir-7057, mmu-mir-7058, mmu-mir-7059, mmu-mir-706, mmu-mir-7060, mmu-mir-7061, mmu-mir-7063, mmu-mir-7064, mmu-mir-7065, mmu-mir-7067, mmu-mir-7068, mmu-mir-7069, mmu-mir-707, mmu-mir-7070, mmu-mir-7071, mmu-mir-7073,
mmu-mir-7074, mmu-mir-7075, mmu-mir-7077, mmu-mir-7078, mmu-mir-7079, mmu-mir-7081, mmu-mir-7082, mmu-mir-7084, mmu-mir-7086, mmu-mir-7087, mmu-mir-7089, mmu-mir-709, mmu-mir-7090, mmu-mir-7092, mmu-mir-7093, mmu-mir-7115, mmu-mir-7116, mmu-mir-7119, mmu-mir-719, mmu-mir-721, mmu-mir-7212, mmu-mir-7219, mmu-mir-7225, mmu-mir-7226, mmu-mir-7231,
mmu-mir-7237, mmu-mir-7238, mmu-mir-744, mmu-mir-7578, mmu-mir-760, mmu-mir-761, mmu-mir-7646, mmu-mir-7647, mmu-mir-7648, mmu-mir-7650, mmu-mir-7651, mmu-mir-7652, mmu-mir-7653, mmu-mir-7654, mmu-mir-7655, mmu-mir-7656, mmu-mir-7657, mmu-mir-7658, mmu-mir-7659, mmu-mir-7661, mmu-mir-7663, mmu-mir-7664, mmu-mir-7665, mmu-mir-7666, mmu-mir-7667,
mmu-mir-7668, mmu-mir-7669, mmu-mir-7670, mmu-mir-7672, mmu-mir-7673, mmu-mir-7674, mmu-mir-7675, mmu-mir-7676-2, mmu-mir-7677, mmu-mir-7679, mmu-mir-7682, mmu-mir-7683, mmu-mir-7687, mmu-mir-7a-1, mmu-mir-8092, mmu-mir-8093, mmu-mir-8094, mmu-mir-8095, mmu-mir-8097, mmu-mir-8098, mmu-mir-8100, mmu-mir-8101, mmu-mir-8102, mmu-mir-8103, mmu-mir-8104,
mmu-mir-8106, mmu-mir-8107, mmu-mir-8108, mmu-mir-8112, mmu-mir-8113, mmu-mir-8114, mmu-mir-8118, mmu-mir-8119, mmu-mir-872, mmu-mir-877, mmu-mir-92a-2, mmu-mir-93, mmu-mir-9769, mmu-mir-98
